Organism: Candida tropicalis MYA-3404
Source: Gene Ontology annotations
Aspect: biological process
Evidence codes: IEA electronic annotation

Genes annotated directly: acts upstream of or within, IEA (43):
CTRG_03467, CTRG_05750, CTRG_05021, SEC26, YKT6, SSO2, TLG2, APM4, CTRG_02439, PEP12, SEC4, CTRG_03680, CTRG_05453, APS3, CTRG_01116, CTRG_04361, CTRG_04169, SFT2, CTRG_03772, VPS34, APM1, CTRG_00479, APL2, CTRG_01516, CLC1,
CTRG_01120, CTRG_05020, CTRG_05755, APL4, CTRG_03627, VTI1, SEC27, GGA2, CTRG_01393, RET2, CHC1, CTRG_06090, SEC21, VPS41, CTRG_02141, VAM3, CTRG_05310, CTRG_02997

Further genes annotated to more specific terms (39):
BRO1, CTRG_00099, CTRG_01189, CTRG_01287, CTRG_01294, CTRG_01523, CTRG_02389, CTRG_02551, CTRG_03808, CTRG_04619, CTRG_05064, CTRG_05081, CTRG_05082, CTRG_05230, CTRG_05815, CTRG_06241, EXO70, MYO5, PEP7, PIKA, RBT5, RCY1, RSP5, SAR1, SEC10,
SEC14, SEC18, SEC20, SEC23, SEC24, SEC3, SNF7, TIP20, TRS20, USO1, VPS15, VPS4, VPS51, YPT1

GO term: vesicle-mediated transport
A cellular transport process in which transported substances are moved in membrane-bounded vesicles; transported substances are enclosed in the vesicle lumen or located in the vesicle membrane. The process begins with a step that directs a substance to the forming vesicle, and includes vesicle budding and coating. Vesicles are then targeted to, and fuse with, an acceptor membrane.
Identifier: GO:0016192
Synonyms: vesicle transport; vesicular transport
Parent terms: is a transport; is a cellular process
Child terms with annotated genes: exocytosis (6); receptor-mediated endocytosis (4); vesicle fusion (2); endosomal transport (3); late endosome to vacuole transport (4); Golgi vesicle transport (26); plasma membrane to endosome transport (2); vesicle-mediated transport to the plasma membrane (3)
